Organism: Caenorhabditis elegans
Source: WormEnrichr library RNAi Phenotypes WormBase 2018
Set type: genes associated with a phenotype

Genes (80):
F54D8.6 Y106G6A.4 mdt-21 unc-40 Y105E8B.9 T08B2.12 C17F3.1 Y56A3A.2 W03D8.8 K12H6.2 rac-2 wwp-1 delm-2 ZC581.9 let-526 unc-71 T15D6.9 Y55D5A.1 rpom-1 ceh-13 Y48G1C.8 pry-1 capg-1 lin-59 unc-73
cnd-1 trpp-8 Y34D9A.3 unc-54 ceh-99 eak-6 hmr-1 ZK973.8 fbxb-93 unc-70 B0041.5 rpl-17 unc-116 F47B3.6 asd-2 eif-3.H sftb-2 mdt-18 tbx-9 lpd-3 cdh-4 dig-1 cpn-1 F34H10.1 F47B3.1
C48E7.7 F26B1.8 nmy-2 sur-2 let-355 T24D1.3 rnp-6 hmg-3 hmg-4 Y106G6H.8 K08C9.7 unc-95 ZC262.7 ckr-1 myo-2 pqn-20 epg-8 acd-1 B0041.8 unc-50 C09D4.1 myo-1 ten-1 lem-3 nas-5
zfr-1 F47G4.14 ham-3 cua-1 smd-1

Set: axon fasciculation variant WBPhenotype:0000632
